Disease: mitochondrial short-chain enoyl-CoA hydratase 1 deficiency
Species: Xenopus tropicalis
Database: Alliance of Genome Resources disease annotations
Description: A mitochondrial metabolism disease characterized by a spectrum of phenotypes including delayed psychomotor development, neurodegeneration, increased lactic acid, brain lesions in the basal ganglia, and dystonia that has material basis in homozygous or compound heterozygous mutation in the ECHS1 gene on chromosome 10q26.3.
Identifier: DOID:0070540
Synonyms: ECHS1D; ECHS1-RELATED CONDITION; ECHS1-RELATED DISORDERS
Parent terms: is a autosomal recessive disease; is a lipid metabolism disorder; is a Leigh disease; is a amino acid metabolic disorder
Evidence codes: IEA electronic annotation

Associated genes (1):
- echs1 (enoyl-CoA hydratase, short chain, 1, mitochondrial): implicated via orthology, IEA based on ECHS1 (Hsa), Echs1 (Dme), Echs1 (Mmu)
